COX15 (Homo sapiens): relations recorded in MSigDB transcription factor motif sets

COX15 has its expression controlled by ELK1; GABPA; GABPB1; GABPB2.